Disease: congenital myopathy 16
Species: Danio rerio
Database: Alliance of Genome Resources disease annotations
Description: A congenital myopathy that is characterized by onset of hypotonia and tremor in infancy and that has material basis in heterozygous mutation in the MYBPC1 gene on chromosome 12q23. Patients have mildly delayed walking, unsteady gait, proximal muscle weakness, and a high-frequency tremor of the limbs.
Identifier: DOID:0081348
Synonyms: CMYO16; CMYP16; Congenital Myopathy with Tremor; myogenic tremor; MYOTREM
Parent terms: is a autosomal dominant disease; is a congenital myopathy; is a Tremor
Evidence codes: IEA electronic annotation

Associated genes (1):
- mybpc1 (myosin binding protein C1): implicated via orthology, IEA based on MYBPC1 (Hsa), Mybpc1 (Mmu)
